Organism: Homo sapiens
Source: miEAA, miRPathDB GO Biological process mature

microRNAs (2):
- hsa-miR-199a-3p
- hsa-miR-342-5p

microRNA set: heme metabolic process
